Neuropathy
Homo sapiens, DisGeNET, all sources

UMLS: C0442874
Class: Disease or Syndrome

Score 0.3 or more (2):
- TFG (trafficking from ER to golgi regulator)
- MPZ (myelin protein zero)

Score 0.1 to 0.3 (23):
- MAPK14 (mitogen-activated protein kinase 14)
- VAC14 (VAC14 component of PIKFYVE complex)
- DNM2 (dynamin 2)
- GJB1 (gap junction protein beta 1)
- GNGT1 (G protein subunit gamma transducin 1)
- HSPB1 (heat shock protein family B (small) member 1)
- NEFL (neurofilament light chain)
- NTRK3 (neurotrophic receptor tyrosine kinase 3)
- PMP22 (peripheral myelin protein 22)
- TNF (tumor necrosis factor)
- TTR (transthyretin)
- RAB7A (RAB7A, member RAS oncogene family)
- RNMT (RNA guanine-7 methyltransferase)
- MAD2L1BP (MAD2L1 binding protein)
- MFN2 (mitofusin 2)
- TRDN (triadin)
- KIF1B (kinesin family member 1B)
- GDAP1 (ganglioside induced differentiation associated protein 1)
- TRPV4 (transient receptor potential cation channel subfamily V member 4)
- NDUFAF6 (NADH:ubiquinone oxidoreductase complex assembly factor 6)
- UNC5D (unc-5 netrin receptor D)
- C10orf143 (chromosome 10 open reading frame 143)
- LINC02841 (long independently transcribed non-coding RNA 2841)

Score below 0.1, mostly text-mined (458):
VEGFA, INF2, GARS1, IL10, MAG, MTMR2, PNPLA6, EGR2, NGF, POLG, AKR1B1, FIG4, SPTLC1, SH3TC2, RAB7B, CYP2C8, NTF3, AIFM1, MCF2L2, NFASC, PRX, BDNF, GSTP1, IL6, PRNP,
TLR4, TRPA1, SARM1, B3GAT1, CEP72, ALB, APOE, CASP3, CYP3A5, DYNC1H1, EPO, FMR1, GART, GJB3, HSPB2, IGHMBP2, IL1B, LMNA, MTM1, PMP2, SOD1, TRPV1, YARS1, HSPB3, MORC2,
SETX, BSCL2, HPGDS, TWNK, LRSAM1, ACP3, ACTB, AFP, AGTR2, ALDH2, KIF1A, TSPO, MS4A1, CDC42, CMTX3, CNTF, CNTN1, CTLA4, TYMP, EPHA5, ESR1, F2RL1, FAP, GABPA, GAD1,
GAP43, GCG, GCK, GDNF, GLP1R, GSK3B, GSN, HINT1, HMGB1, HSPA4, HSP90AA1, IFNB1, IGF1, IL4, ITIH4, MAPT, MMP9, MMP13, NFE2L2, ABCB1, PRPS1, PSMD9, REN, ATXN1, TNFRSF1A,
HSP90B2P, ZBTB17, SPTLC2, BAG3, HDAC6, SIGMAR1, FBLN5, IL24, TARDBP, HSPB8, ATL1, KRT20, DPYSL5, EHMT1, FGD4, TGM6, HCN1, MIR155, ZGLP1, AARS1, ABCA2, ACACA, ACHE, ACR, ACTG2,
ADH1B, ADM, ADORA1, NR0B1, AMPH, AOC2, APOA1, APOA2, APOC3, APRT, AR, ATF3, ATM, BCHE, BCL2A1, HCN2, BCR, DST, SERPING1, C3, CANX, CAT, RUNX3, CD1A, CD1B,
CD1C, CD14, CD28, CD80, CD86, CHIT1, CCR1, CCR5, CNN3, COL4A3, COL4A4, CLDN7, CRK, CSF1, CSF2, NCAN, CCN2, CTSL, CYP3A4, CYP19A1, DMRT1, DNMT1, DSP, EDN1, EGF,
ENO2, ERCC1, FAAH, FCGR3A, FDXR, FGF2, FXN, GALR1, GFRA1, GFRA2, GJA1, GCLC, GMFB, SFN, NPBWR1, CXCR3, GPT, GRM2, CXCL3, GRP, GSTM1, HADHB, HFE, HGF, NRG1,
HIF1A, HLA-DOA, HMBS, HNF4A, DNAJB2, HSPA9, IAPP, IDH1, IDH2, IFNA1, IFNA13, IGFALS, IGHM, IGLL1, IL1A, IL2, IL3, CXCL8, CXCR2, IL17A, CXCL10, IRF3, JUN, KCNB1, KDR,
KIF5A, KLK1, KRAS, LAMC2, STMN1, LY6E, LYZ, MFAP1, ATXN3, MME, MMP2, MNDA, MPV17, MSR1, MT-ATP8, NEO1, NF1, NF2, NGFR, NOS3, NOTCH1, NPTX2, SLC11A2, NRTN, NT5E,
NTRK1, OPA1, OPRD1, OPRK1, P2RX3, REG3A, PDK3, PGM3, PIK3CA, PIK3CB, PIK3CD, PIK3CG, PLEC, PLP1, PNOC, POMC, PON1, PPARG, MAPK1, MAPK3, MAP2K7, PRPH, WNK3, PRTN3, PSMB6,
PTGIS, PTPN11, PVALB, RARRES2, REST, RET, RPS19, SORT1, S100A9, SBF1, ATXN2, ATXN8OS, SCN9A, CCL2, CCL5, CXCL11, CXCL12, SLC2A4, SMN1, SMN2, SNAP25, SNCA, SNRPN, SOS1, SOX1,
SOX2, SOX4, SSRP1, SST, STATH, SURF1, TAC1, ADAM17, HNF1A, TGFB2, TGM2, TIMP1, TLR2, TMPO, TNFRSF1B, TNS1, TP53, TPI1, TPM3, TPR, TTPA, TUBB2A, VRK1, WARS1, XRCC1,
YY1, RNF112, MBS2, AIMP2, USP5, GAN, CNTNAP1, KMO, TNFSF11, AOC3, TNFRSF11A, HDAC3, ASAP2, PER2, SGPL1, MCM3AP, SNURF, MPZL1, PIAS2, CLDN1, USP14, RGN, MYOM2, LGI1, SNAP29,
LONP1, ADIPOQ, GRAP2, CYP7B1, NTN1, LITAF, IKBKE, BMS1, AP5Z1, SLC12A6, SCO2, IL18BP, WARS2, TUBB4B, NDRG1, SLC9A6, PITRM1, AHSA1, TXNIP, SEPTIN9, MRPS30, PPARGC1A, PAPOLA, AFG3L2, BTG3,
CAPN10, LDB3, WDHD1, SCN11A, PDAP1, TUSC2, MGLL, NTNG1, CHSY1, MMRN1, RAB18, LPIN1, TRIM2, MMD, DIANPH, PANX1, PART1, RNF19A, ATL3, CHMP2B, POLDIP2, DKK2, RPS6KA6, DLL1, IGLV1-44,
IGLV1-40, COA3, ASAP1, DHH, DERL2, YARS2, GAL, IL23A, GINS2, ELP6, MTPAP, SLC47A1, MEG3, AMBRA1, NGLY1, CSGALNACT1, USE1, ERBIN, JPH1, CHMP1B, PAK5, SCYL1, NLN, SPTBN4, SLC25A19,
DCLRE1B, WNK1, UBE2Z, TRPM8, SPG11, ADAMTS12, SBF2, MED25, SCRT1, NTNG2, DGAT2, SLC25A46, MTRFR, MUC16, NLRP3, XKR4, HT, OR2AG1, IDO2, PGP, EPHA6, ARLN, MIR128-1, MIR132, MIR146A,
MIR21, MIR26B, MIR27A, MIR34C, CCR2, MIR873, C20orf181, OCLN
